IDH3B
Homo sapiens, miEAA, miRTarBase mature

microRNAs (6):
- hsa-miR-103a-2-5p
- hsa-miR-197-3p
- hsa-miR-342-3p
- hsa-miR-4709-5p
- hsa-miR-615-3p
- hsa-miR-6884-3p
